microRNA set: LAMP3
Species: Homo sapiens
Database: miEAA, miRTarBase mature

microRNAs (8):
- hsa-miR-5692c
- hsa-miR-374a-5p
- hsa-miR-369-3p
- hsa-miR-374b-5p
- hsa-miR-26b-5p
- hsa-miR-5692b
- hsa-miR-6771-3p
- hsa-miR-4796-5p
